Organism: Pseudomonas aeruginosa PAO1
Source: Gene Ontology annotations
Aspect: molecular function
Evidence codes: IBA biological aspect of ancestor; IEA electronic annotation

Genes annotated directly (2):
- folB: enables, IEA; IBA
- folX (D-erythro-7,8-dihydroneopterin triphosphate 2'-epimerase): enables, IEA

GO term: dihydroneopterin aldolase activity
Catalysis of the reaction: 2-amino-4-hydroxy-6-(D-erythro-1,2,3-trihydroxypropyl)-7,8-dihydropteridine = 2-amino-4-hydroxy-6-hydroxymethyl-7,8-dihydropteridine + glycolaldehyde.
Identifier: GO:0004150
Parent terms: is a aldehyde-lyase activity
